Organism: Caenorhabditis elegans
Source: WormEnrichr library GO Biological Process AutoRIF Predicted zscore
Set type: genes predicted for the term from their co-expression with genes already linked to it

Genes (200):
syd-1, dlk-1, bar-1, dapk-1, F32B5.7, hda-4, inx-10, T04B8.5, klp-3, zfh-2, plx-2, fln-2, gei-1, wdfy-3, vab-19, ddr-2, kin-29, rbc-1, toca-1, egl-30, nlr-1, apa-2, unc-68, etr-1, rig-1,
R03H10.2, tax-6, sma-9, egl-8, unc-44, K05F1.6, dep-1, C11E4.6, mca-3, T28D6.4, F42C5.9, gly-6, gbb-1, hum-6, syg-1, tpa-1, unc-2, unc-13, rig-6, F21C10.7, sem-4, R07E4.1, nhx-4, gpb-1, rig-3,
dnbp-1, nhr-41, tmc-2, cfi-1, ptp-3, spc-1, ttyh-1, unc-70, ZK287.1, kcc-2, syd-2, H11E01.3, cdh-1, nrx-1, prmn-1, spv-1, F10G8.8, hlb-1, fdgt-1, dyc-1, plc-1, pry-1, eps-8, frm-7, lgc-39,
unc-33, F25F8.1, magi-1, F33G12.6, jmjd-3.1, B0198.3, alg-1, W06H8.6, zag-1, clc-8, mig-38, T23F2.2, unc-16, cpna-5, nlg-1, atgp-1, C34F6.10, sup-37, unc-116, lev-10, hif-1, unc-79, lin-2, F28C1.3, nep-2,
let-805, acy-3, lin-14, T13H5.1, mlk-1, sorb-1, tub-2, dys-1, ajm-1, Y64G10A.7, unc-83, unc-82, F54D1.6, gfrl-1, F43B10.1, tag-278, rgl-1, rrc-1, cdh-9, ikb-1, K09F5.6, W03G11.4, unc-73, egl-44, gid-2,
myrf-2, pitp-1, pat-2, unc-53, jph-1, mig-39, shn-1, miz-1, jac-1, uig-1, aex-3, hum-4, F26F12.3, dip-2, ptp-1, emb-9, max-1, rhgf-1, deb-1, F13D2.1, gldi-9, soc-2, tln-1, tmem-24, blmp-1,
ncam-1, vab-10, lin-17, mpz-1, F14B8.5, plx-1, tol-1, zfp-1, toe-4, madd-2, lim-9, kin-2, mig-6, che-3, ace-2, acy-1, mrp-1, abts-3, egl-19, F07C6.4, ephx-1, ldb-1, ZC190.4, smp-1, frm-5.1,
camt-1, rpm-1, frm-3, slo-1, exc-7, fmil-1, inx-1, bug-1, wdr-62, klp-4, bam-2, exc-5, egl-10, pan-1, unc-43, syg-2, lin-59, klc-2, nhr-3, egl-15, zoo-1, unc-36, unc-14, par-1, Y43F8C.3

Gene set: membrane protein proteolysis (GO:0033619)
